# NAD+ biosynthetic process

Organism: Drosophila melanogaster
Source: Gene Ontology annotations
Aspect: biological process
Evidence codes: IEA electronic annotation

The chemical reactions and pathways resulting in the formation of nicotinamide adenine dinucleotide (NAD+), a coenzyme that interconverts with its reduced form, NADH, in many redox and catabolic reactions. NAD+ is derived from various sources including vitamin B3.

Genes annotated directly: involved in, IEA (4):
- cn (cinnabar)
- Nadsyn (NAD synthetase)
- Naprt (Nicotinate phosphoribosyltransferase)
- Nmnat (Nicotinamide mononucleotide adenylyltransferase)

Further genes annotated to more specific terms (4):
CG12016, CG16758, CG18128, Naam

Identifier: GO:0009435
Synonyms: NAD (oxidized) biosynthesis; NAD (oxidized) biosynthetic process; NAD (reduced) biosynthesis; NAD (reduced) biosynthetic process; NAD anabolism; NAD biosynthesis
Parent terms: is a purine nucleotide biosynthetic process; is a nicotinamide nucleotide biosynthetic process; is a NAD+ metabolic process
Child terms with annotated genes: 'de novo' NAD+ biosynthetic process from L-tryptophan (2); NAD+ biosynthetic process via the salvage pathway (7)
